# Childhood onset

Organism: Homo sapiens
Source: Enrichr library DisGeNET
Set type: genes associated with a disease
Resource: https://www.disgenet.org

Genes (49):
AAAS, ADGRV1, ALAS2, ALS2, AMN, CAV3, CHRNA4, CLCN1, COL9A1, COL9A2, CUBN, DIAPH1, DMD, DYNC1H1, EMD, F2, FECH, FLVCR1, FRG1, GCH1, GDAP1, GIPC3, GUCY2D, LIMS2, MYH7,
NLGN4X, OCRL, PLA2G6, PLCE1, PLEKHG5, PMP22, PNKD, PRNP, PRPS1, RPS29, SCN1A, SH3BP2, SNRPN, SPART, SPG11, SYNE1, SYNE2, TACSTD2, TIMM8A, TPM2, TTN, UFSP2, WT1, XPC
